# Mtmr12

Organism: Mus musculus
Source: miEAA, miRTarBase mature

microRNAs (9):
mmu-miR-466h-3p mmu-miR-466d-5p mmu-miR-149-5p mmu-miR-758-3p mmu-miR-466i-5p mmu-miR-466k mmu-miR-466l-5p mmu-miR-301b-3p mmu-miR-19b-3p
